Organism: Xenopus laevis
Source: Gene Ontology annotations
Aspect: biological process
Evidence codes: IMP mutant phenotype

Genes annotated directly (1):
- sfrp5.L (secreted frizzled-related protein 5 L homeolog): acts upstream of or within, IMP PMID:18981481

GO term: establishment of epithelial cell apical/basal polarity
The specification and formation of the apicobasal polarity of an epithelial cell.
Identifier: GO:0045198
Parent terms: is a polarized epithelial cell differentiation; is a establishment of apical/basal cell polarity; is a establishment or maintenance of epithelial cell apical/basal polarity; is a establishment of epithelial cell polarity
